Relations of Homo sapiens DNA2 in curated interaction databases, through Pathway Commons

DNA2 interacts with ACTA2 (BioGRID) [PMID 33961781]; AKAP11 (IntAct/BioGRID) [PMID 28514442, 33961781]; ATG7 (BioGRID) [PMID 33961781]; AVIL (BioGRID) [PMID 33961781]; BLM (BioGRID) [PMID 31153714]; BORA (IntAct/BioGRID) [PMID 28514442, 33961781]; BRD7 (BioGRID) [PMID 30940648]; BUB1 (IntAct/BioGRID) [PMID 28514442, 33961781]; CDR2 (IntAct/BioGRID) [PMID 28514442, 33961781]; CFAP184 (BioGRID) [PMID 33961781]; CIAO1 (IntAct/BioGRID) [PMID 23891004, 28514442, 33961781]; CIAO2B (BioGRID) [PMID 23891004, 33961781]; CLEC16A (BioGRID) [PMID 36538041]; CUL3 (BioGRID) [PMID 35563538]; CUL4A (BioGRID) [PMID 30945288]; CUL4B (BioGRID) [PMID 30945288]; DBF4 (BioGRID) [PMID 33961781]; DNAJA2 (BioGRID) [PMID 33961781]; DNAJC7 (IntAct/BioGRID) [PMID 28514442, 33957083, 33961781]; DUSP16 (BioGRID) [PMID 33961781]; DYNLL1 (BioGRID) [PMID 30464262]; EP300 (BioGRID) [PMID 20019387]; ERCC2 (BioGRID) [PMID 33961781]; EZH2 (BioGRID) [PMID 27634302]; FANCD2 (BioGRID) [PMID 22987153].
DNA2 interacts with FAT4 (IntAct/BioGRID) [PMID 28514442, 33961781]; FEN1 (BioGRID) [PMID 20019387]; FKBP5 (BioGRID) [PMID 35271311]; GCLM (IntAct/BioGRID) [PMID 28514442]; GLRX3 (BioGRID) [PMID 33961781]; HAUS7 (IntAct/BioGRID) [PMID 28514442]; HMGCR (IntAct/BioGRID) [PMID 28514442, 33961781]; IARS2 (BioGRID) [PMID 33961781]; LYN (BioGRID) [PMID 23503679]; MAP4K2 (BioGRID) [PMID 32640226]; MMS19 (IntAct/BioGRID) [PMID 22678361, 22678362, 28514442, 33961781]; MOV10 (BioGRID) [PMID 22658674]; MRPS7 (BioGRID) [PMID 33961781]; MSTO1 (IntAct/BioGRID) [PMID 28514442, 33961781]; NOB1 (IntAct/BioGRID) [PMID 28514442, 33961781]; NRBP1 (IntAct/BioGRID) [PMID 28514442, 33961781]; NXF1 (BioGRID) [PMID 22658674]; PASK (BioGRID) [PMID 33961781]; PLAUR (BioGRID) [PMID 26186194]; PLEC (IntAct/BioGRID) [PMID 30021884]; PPP4R1L (BioGRID) [PMID 33961781]; PRKACB (IntAct/BioGRID) [PMID 28514442, 33961781]; PRKCSH (BioGRID) [PMID 26186194, 33961781]; PTGES3 (BioGRID) [PMID 33961781, 35271311]; RAD51 (IntAct/BioGRID) [PMID 28514442].
DNA2 interacts with RBBP8 (BioGRID) [PMID 25909997]; RPA1 (BioGRID) [PMID 24332808]; RPA2 (BioGRID) [PMID 24332808]; RPA3 (BioGRID) [PMID 24332808]; SCGN (BioGRID) [PMID 26186194, 33961781]; SHMT2 (BioGRID) [PMID 22658674]; SLFN11 (BioGRID) [PMID 33536335]; SMG7 (IntAct/BioGRID) [PMID 28514442, 33961781]; TARS3 (IntAct/BioGRID) [PMID 28514442, 33961781]; TOP3B (BioGRID) [PMID 34709727]; TRAF6 (BioGRID) [PMID 31216032]; TRIM52 (BioGRID) [PMID 33961781]; TRIM66 (BioGRID) [PMID 31753913]; TTC12 (BioGRID) [PMID 33961781]; UPF1 (BioGRID) [PMID 24778252]; WASHC2A (IntAct/BioGRID) [PMID 28514442]; WDHD1 (IntAct) [PMID 22570476].